Disease: frontometaphyseal dysplasia 1
Species: Danio rerio
Database: Alliance of Genome Resources disease annotations
Description: A frontometaphyseal dysplasia characterized by generalized skeletal dysplasia, deafness, and urogenital defects that has material basis in homozygous or hemizygous mutation in FLNA on chromosome Xq28.
Identifier: DOID:0111786
Synonyms: FMD1
Parent terms: is a X-linked recessive disease; is a frontometaphyseal dysplasia
Evidence codes: IEA electronic annotation

Associated genes (1):
- flna (filamin A, alpha (actin binding protein 280)): implicated via orthology, IEA based on FLNA (Hsa)
